Organism: Homo sapiens
Source: Harmonizome dataset HMDB Metabolites of Enzymes
Set type: metabolite
Association: protein-metabolite associations by manual literature curation
Measurement: association by literature curation

Genes (120):
PNPLA3 RASGRP1 KSR1 PLCH1 TNS2 VAV3 PLCD4 DGKI RASSF1 PLCD3 UNC13A LIPF PRKCI CDC42BPG DGAT2 AGK RASGRP2 ARHGEF28 PRKD2 STAC3 MYO9A CDIPT PNLIPRP3 RASSF5 STAC2
CHPT1 PLEKHM1 DAGLA PLCZ1 PITPNM1 PNLIPRP1 RASGRP3 TRPC7 PLEKHM3 LPL PNPLA2 KSR2 PRKCH UNC13B GAL3ST1 PLPP2 PLCG2 AWAT1 SGMS1 MOGAT3 PGS1 CDC42BPA GMIP PLCD1 DGKA
PRKCD MYO9B SGMS2 PRKCB PDZD8 RASGRP4 PLPP1 DGKB CDS1 RACGAP1 CDC42BPB ROCK1 RAPGEF2 PRKCZ PRKCQ DGAT1 SNTG1 CIT PNLIP PLCB1 ROCK2 MOGAT2 UNC13C DAGLB PCYT1A
PRKCG CHN1 PRKCE LIPE PRKD3 AWAT2 AKAP13 LIPG CEL PLCH2 PLCE1 VAV1 PRKCA ARHGAP29 STAC VAV2 PLCB3 DEF8 RAF1 CHN2 BRAF PLCB2 LIPC ARHGAP45 TRPC3
PNLIPRP2 PLEKHM1P1 DGKD DGKG PNPLA4 DGKZ DGKE PLCG1 PLCB4 PRKD1 PLPP3 ARHGEF2 DGKK CDS2 DGKQ ARAF MOGAT1 DGAT2L6 TRPC6 DGKH

Gene list: DG(18:1(11Z)/20:4(8Z,11Z,14Z,17Z)/0:0)
Link: http://www.hmdb.ca/metabolites/HMDB07200
